Amacrine cell, eye
Homo sapiens, Human Reference Atlas ASCT+B tables

Located in: inner nuclear layer
Organ: eye
References: https://doi.org/10.1016/j.preteyeres.2020.100844; https://doi.org/10.1002/(SICI)1096-9861(19990816)411:1<19::AID-CNE3>3.0.CO;2-4; Mariani, A.P. and Hokoc, J.N. (1988), Two types of tyrosine hydroxylase-immunoreactive amacrine cell in the rhesus monkey retina. J. Comp. Neurol., 276: 81-91. https://doi.org/10.1002/cne.902760106; https://doi.org/10.1002/cne.902760106; https://doi.org/10.1002/cne.10985

Protein markers (24):
calbindin 2, Calretinin, CHAT, cholecystokinin, choline O-acetyltransferase, Cocaine- and amphetamine-regulated transcript protein, EBF3, glutamic acid decarboxylase 65, glycogen phosphorylase, glycogen phosphorylase B, neuropeptide Y, nitric oxide synthase, parvalbumin, PYGM, SATB2, secretagogin, EF-hand calcium binding protein, secretogranin II, SST, SYT2, tachykinin receptor 1, tachykinin receptor 3, TH, vasoactive intestinal polypeptide, Vesicular glutamate transporter 3
